# combined immunodeficiency

Organism: Caenorhabditis elegans
Source: Alliance of Genome Resources disease annotations
Evidence codes: IEA electronic annotation

A primary immunodeficiency disease that involves multiple components of the immune system.

Associated genes (1):
- copg-1 (Coatomer subunit gamma;putative coatomer subunit gamma): implicated via orthology, IEA based on Copg1 (Mmu)

Further genes annotated to more specific terms (41):
- aap-1 (SH2 domain-containing protein)
- adah-1 (adenosine deaminase)
- age-1 (Phosphatidylinositol 3-kinase age-1)
- arx-3 (Actin-related protein 2/3 complex subunit)
- bcl-11 (C2H2-type domain-containing protein)
- C34F11.5 (Tyrosine-protein kinase)
- ced-10 (Ras-related protein ced-10)
- ced-5 (Dedicator of cytokinesis protein 1)
- clr-1 (Receptor-type tyrosine-protein phosphatase;protein-tyrosine-phosphatase)
- cor-1 (Coronin-like protein cor-1)
- crml-1 (CARMIL pleckstrin homology domain-containing protein)
- ctnb-1 (Beta-catenin-like protein 1 N-terminal domain-containing protein)
- ctps-1 (CTP synthase)
- erm-1 (Moesin/ezrin/radixin homolog 1)
- gex-3 (Membrane-associated protein gex-3)
- haf-7 (HAlF transporter (PGP related))
- haf-8 (HAlF transporter (PGP related))
- ivns-1 (BTB domain-containing protein)
- K07E3.4 (formate--tetrahydrofolate ligase)
- K09B11.5 (Tyrosine-protein kinase)
- kin-21 (Tyrosine-protein kinase)
- let-754 (Adenylate kinase)
- lig-4 (DNA ligase IV)
- malt-1 (Mucosa-associated lymphoid tissue lymphoma translocation protein 1)
- orai-1 (Protein orai)
- pat-3 (Integrin beta pat-3)
- pbs-2 (Proteasome subunit beta)
- pgm-3 (Phosphoacetylglucosamine mutase)
- pnp-1 (Purine nucleoside phosphorylase)
- pold-1 (DNA polymerase delta catalytic subunit)
- psf-1 (putative DNA replication complex GINS protein PSF1)
- rgef-1 (Ras guanyl-releasing protein 3)
- src-1 (Tyrosine protein-kinase src-1)
- stim-1 (Stromal interaction molecule 1)
- T14G8.3 (Hypoxia up-regulated protein 1)
- T24H7.2 (Hypoxia up-regulated protein 1)
- T25B9.5 (Tyrosine-protein kinase)
- unc-112 (Protein unc-112)
- Y52D5A.2 (Tyrosine-protein kinase)
- Y69E1A.3 (Tyrosine-protein kinase)
- ZK686.3 (putative dolichyl-diphosphooligosaccharide--protein glycosyltransferase subunit 3)

Identifier: DOID:0111962
Parent terms: is a primary immunodeficiency disease
Child terms with annotated genes: combined immunodeficiency and megaloblastic anemia with or without hyperhomocysteinemia (1); B cell and dendritic cell deficiency (2); T cell, B cell, and NK cell deficiency (2); immunodeficiency 12 (1); immunodeficiency 55 (1); immunodeficiency 50 (1); immunodeficiency 71 (1); immunodeficiency 72 (1); immunodeficiency 73b with defective neutrophil chemotaxis and lymphopenia (1); immunodeficiency 73c with defective neutrophil chemotaxis and hypogammaglobulinemia (1); immunodeficiency 73a with defective neutrophil chemotaxis and leukocytosis (1); severe combined immunodeficiency (18); combined T cell and B cell immunodeficiency (14)
